GO term: female meiosis I
Species: Caenorhabditis elegans
Database: Gene Ontology annotations
Description: The cell cycle process in which the first meiotic division occurs in the female germline.
Identifier: GO:0007144
Synonyms: female meiosis I nuclear division
Parent terms: is a meiosis I; is a female meiotic nuclear division
Aspect: biological process
Evidence codes: IBA biological aspect of ancestor

Genes annotated directly (1):
- meic-1 (Gamma-tubulin complex component): involved in, IBA
